# neutrophil-mediated killing of symbiont cell

Organism: Canis lupus familiaris
Source: Gene Ontology annotations
Aspect: biological process
Evidence codes: IEA electronic annotation

The directed killing of a symbiont target cell by a neutrophil. The symbiont is defined as the smaller of the organisms involved in a symbiotic interaction.

Genes annotated directly (1):
- MPO (myeloperoxidase): involved in, IEA

Further genes annotated to more specific terms (4):
DAO, F2, PCYOX1L, TREM1

Identifier: GO:0070943
Synonyms: neutrophil mediated killing of symbiont cell
Parent terms: is a killing of cells of another organism; is a neutrophil mediated cytotoxicity
Child terms with annotated genes: neutrophil-mediated killing of bacterium (5); neutrophil-mediated killing of fungus (1)
